Gene list: SPEN
Species: Homo sapiens
Database: Harmonizome dataset Pathway Commons Protein-Protein Interactions
Description: spen family transcriptional repressor. This gene encodes a hormone inducible transcriptional repressor. Repression of transcription by this gene product can occur through interactions with other repressors, by the recruitment of proteins involved in histone deacetylation, or through sequestration of transcriptional activators. The product of this gene contains a carboxy-terminal domain that permits binding to other corepressor proteins. This domain also permits interaction with members of the NuRD complex, a nucleosome remodeling protein complex that contains deacetylase activity. In addition, this repressor contains several RNA recognition motifs that confer binding to a steroid receptor RNA coactivator; this binding can modulate the activity of both liganded and nonliganded steroid receptors. [provided by RefSeq, Jul 2008] (NCBI Entrez Gene Database, 23013)
Link: http://www.ncbi.nlm.nih.gov/gene/23013
Set type: interacting protein
Association: protein-protein associations from low-throughput or high-throughput protein-protein interaction data
Measurement: association by data aggregation

Genes (590):
ABCF1, ABCF3, ACTB, ACTL6A, ACTR1A, ACTR2, ADNP, AFG2A, AHNAK, AKAP8, ANAPC1, ANAPC2, ANAPC7, ANLN, ANXA11, ANXA7, AP1B1, ARCN1, ARFIP1, ARGLU1, ARHGAP35, ARHGEF1, ARHGEF2, ARID1A, ARNT2,
ATF7, ATXN1, AURKB, BAZ1A, BCAS2, BCL11A, BCL6, BCLAF1, BID, BMI1, BPGM, BRD2, BRD4, BRD7, BRD8, BTAF1, BUB1, BUB1B, BUB3, BZW1, CACNA1A, CAPG, CAPZA1, CARD10, CCNB1,
CCT2, CCT3, CCT4, CCT5, CCT6A, CCT7, CCT8, CDC16, CDC20, CDC23, CDC27, CDC5L, CDC73, CDK9, CDKN2AIP, CHD1L, CHD8, CHEK1, CHERP, CKAP5, CLASP1, CLINT1, CNOT1, CNOT10, CNOT12,
CNOT3, COPA, COPB1, COPB2, COPG1, COPG2, COPS5, CPSF2, CPSF3, CPSF7, CRK, CSE1L, CSMD1, CSTF3, CTBP1, CTNNA1, CTNND1, CUL1, CWC15, DCTN2, DDB1, DDX17, DDX19A, DDX19B, DDX39A,
DDX39B, DDX3X, DDX41, DDX42, DDX47, DDX5, DDX6, DEPDC7, DIAPH1, DIDO1, DLX5, DMAP1, DNAH9, DNAJA1, DNM1L, DNM2, DOCK5, DOCK8, DRG1, DROSHA, DSP, DTYMK, DYNC1H1, DYNC1LI1, DYNC1LI2,
E2F3, EBF1, ECT2, EDC4, EED, EEF1A1, EFTUD2, EHD1, EHD4, EHMT1, EIF2AK3, EIF2B4, EIF2D, EIF2S3, EIF3B, EIF3G, EIF3I, EIF4A1, EIF4A2, EIF4A3, EIF4ENIF1, EIF4G2, EIF5B, ELAVL1, ELF1,
ELF2, ELP1, ENAH, EPB41L3, EPHB6, EPPK1, EPS8L2, ERAL1, ERCC1, ERCC5, ERCC6L, ETF1, ETV6, EWSR1, EXOC2, EXOC4, EXOC5, EXOC7, EXOSC10, FAF1, FANCD2, FANCI, FASN, FEN1, FERMT1,
FHOD1, FUS, GAPDH, GATAD2A, GCN1, GEMIN4, GEMIN6, GMPS, GNAS, GNB3, GOLGB1, GPS2, GRB2, GSDME, GTF2I, GTF3C2, GTF3C5, GTPBP1, GULP1, HAUS7, HBS1L, HDAC1, HDAC2, HDAC4, HDAC5,
HDAC9, HDLBP, HELLS, HELZ2, HIC2, HIP1R, HIRA, HLTF, HNF1A, HNRNPA2B1, HNRNPC, HNRNPF, HNRNPH1, HNRNPK, HNRNPM, HNRNPU, HSF4, HSP90AA1, HSP90AB1, HSP90B1, HSPA12A, HSPA5, HSPA6, HSPA8, HSPB1,
HSPD1, HUWE1, IDI2, ILF2, INTS1, INTS3, INTS6, INTS8, IPO5, IPO7, IPO9, IQGAP1, ITPK1, KANSL1, KDM1A, KDM2A, KHDRBS1, KIF11, KIF13B, KIF21A, KIF2C, KIF4A, KMT2B, KNL1, KPNA2,
KPNB1, LAS1L, LENG9, LIMS1, LMNA, LMO7, LPAR2, LPAR4, LRRC1, LRRC40, LRWD1, LSM1, MACF1, MAD1L1, MAGEE2, MAP2K4, MAP2K7, MAP7, MAPK8IP3, MARK2, MATR3, MBD3, MDN1, MED12, MED12L,
MED16, MED23, MED4, MELK, MPP2, MRE11, MSH2, MSH6, MSX2, MTA2, MTA3, MTMR6, MTREX, MVP, MYBBP1A, MYH9, MYO15B, NACC1, NAT10, NBN, NCAPD2, NCAPH, NCK1, NCOR1, NCOR2,
NDC80, NELFB, NF1, NFKB2, NIBAN2, NIPBL, NKRF, NONO, NOTCH2, NPM1, NRG1, NSF, NSUN5, NUDC, NUDT21, NUF2, NUP107, NUP155, NUP54, NUP93, OLA1, ORC2, ORC3, OSBPL1A, OXSR1,
PAK1, PAK4, PANX3, PARP1, PARP12, PARVA, PARVB, PCBP1, PCBP2, PCBP3, PCDH9, PCNT, PDLIM7, PELO, PFKM, PFKP, PHGDH, PICALM, PIK3R1, PIR, PKN2, PLCG1, PLEC, PLK1, PLPP3,
PLRG1, PNN, POLD1, POLR1C, POLR3D, POLR3E, POU2F3, PPARD, PPARGC1A, PPFIA1, PPM1D, PPP1CA, PPP2R1A, PRCC, PRDX3, PRKDC, PRP4K, PRPF19, PRPF3, PRPF6, PRPF8, PSMC1, PSMC2, PSMC3, PSMC4,
PSMC5, PSMC6, PSMD1, PSMD11, PSMD12, PSMD13, PSMD2, PSMD3, PSTPIP2, PTBP1, PTBP2, PTBP3, PUM1, RACGAP1, RAD18, RAD50, RALY, RANBP2, RANGAP1, RARA, RAVER1, RBBP4, RBBP5, RBBP7, RBBP8,
RBM17, RBM39, RBM4, RBM45, RBM7, RBMX, RBPJ, RCOR1, RFC2, RFC3, RFC4, RFC5, RFX1, RFX5, RIDA, RIF1, RNF130, RNF17, RNF32-DT, ROCK2, RPL13, RPL22, RPL24, RPL31, RPLP0,
RPS13, RPS6KA4, RPS6KB2, RTCB, RUNX1, RUNX1T1, RUVBL1, RUVBL2, RXRB, SAE1, SART1, SCAF8, SCRIB, SCYL2, SEC23A, SEC24C, SEH1L, SENP3, SENP7, SEPTIN9, SERTAD1, SETX, SF3A1, SF3A2, SF3A3,
SF3B1, SF3B2, SF3B3, SFI1, SFPQ, SHC1, SHROOM3, SIN3A, SIRT7, SMARCA5, SMARCAD1, SMARCB1, SMARCC1, SMARCC2, SMARCD1, SMARCE1, SMC1A, SMC2, SMC3, SMC4, SMCHD1, SMN2, SMO, SNAPC4, SNRNP200,
SNRNP40, SNRNP70, SNRPA, SNRPA1, SNRPD1, SNRPD3, SNRPE, SNW1, SNX12, SNX2, SOX2, SOX9, SPTAN1, SPTBN1, SPTLC2, SRA1, SREK1, SRP54, SRP68, SRP72, SRRM1, SRSF1, SRSF4, SRSF7, SSUH2,
STAB1, STAG2, STAT3, STK24, SUGT1, SUMO1, SUPT16H, SYMPK, TAF15, TAF5L, TANC2, TARDBP, TBL1XR1, TCP1, THAP1, THRAP3, TIAL1, TLN1, TLN2, TMOD3, TMPO, TNFAIP2, TNFRSF8, TNPO1, TPR,
TPX2, TRAF3IP3, TRAP1, TRIB3, TRIM21, TRIM28, TRIP13, TRMT1L, TRRAP, TRUB1, TSG101, TTN, TUBA1C, TUBA4A, TUBB, TUBB4B, TUBG1, TUBGCP2, TUBGCP3, TUBGCP4, TWF1, U2AF1, U2AF2, U2SURP, UBA5,
UBC, UBE2E2, UBE2L6, UBE2M, UBE2N, UBE2S, UBL4A, UBN1, UCHL5, UMPS, UNC45A, UPF1, UPF2, USO1, USP10, USP24, USP39, UTP6, VIM, VPS33A, VPS33B, VPS36, VPS51, WDR18, WDR33,
WDR35, WNK4, WNT16, WRNIP1, XPO5, XRN2, YEATS4, YLPM1, YWHAE, YY1, ZBTB7C, ZC3HC1, ZMYND8, ZNF443, ZNF638
